Organism: Homo sapiens
Source: Harmonizome dataset DisGeNET Gene-Disease Associations
Set type: disease
Association: gene-disease associations curated from genetic association studies
Measurement: genetic association by data aggregation from genome-wide association and other genetic association studies

Genes (82):
AKT1 ALDH1A2 AQP1 BAZ1B BMPR1A CD48 CDC45 CDX1 CHD4 CLIP2 CNTNAP2 CREBBP CSF2 DACT1 DKK1 DNMT3A ELN ERF FANCI FBN1 FGF8 FGFR1 FGFR2 FGFR3 FLNA
FUZ GDF3 GDF6 GH1 GNAQ GTF2I GTF2IRD1 HMGA2 HRAS KMT2C LAMC2 LEMD3 LHX3 LIMK1 LRP5 MECP2 MIPEP MKS1 NFIA NONO NOTCH2 NOTCH3 NSD1 PAX2 PHEX
PHOX2B PIK3CA PIK3CB PIK3CD PIK3CG POLR3A POR PORCN PPP1CB PPP1R2C PRKAR1A PTCH1 PTEN RFC2 RFWD3 SALL1 SC5D SETBP1 SETD2 SIK3 SKI SON TBL1XR1 TBL2 TMEM94
UCN2 UNC50 UTS2B VANGL1 XYLT1 ZIC1 ZRSR2

Gene list: Arnold Chiari Malformation
Link: https://www.disgenet.org/browser/0/1/0/C0750929
